Gene list: me2
Organism: Homo sapiens
Source: Harmonizome dataset GeneRIF Biological Term Annotations
Set type: biological term
Association: gene-biological term associations from literature-supported statements describing functions of genes
Measurement: association by literature curation
malic enzyme 2, NAD(+)-dependent, mitochondrial. This gene encodes a mitochondrial NAD-dependent malic enzyme, a homotetrameric protein, that catalyzes the oxidative decarboxylation of malate to pyruvate. It had previously been weakly linked to a syndrome known as Friedreich ataxia that has since been shown to be the result of mutation in a completely different gene. Certain single-nucleotide polymorphism haplotypes of this gene have been shown to increase the risk for idiopathic generalized epilepsy. Alternatively spliced transcript variants encoding different isoforms found for this gene. [provided by RefSeq, Dec 2009] (NCBI Entrez Gene Database, 4200)

Genes (12):
BRD2 EFHC1 GJD2 HAND2 KDM3A ME1 ME2 SLC11A1 SLC11A2 TCF12 TCF3 TCF4
